Gene list: JHOC-5
Species: Homo sapiens
Database: Enrichr library DepMap WG CRISPR Screens Broad CellLines 2019
Set type: genes whose CRISPR knockout reduces the fitness of a cancer cell line
Resource: https://depmap.org/

Genes (346):
CTC1, SET, ILK, WASHC5, ELMO2, AMY2A, NCOA4, DDA1, KRTAP4-7, DET1, LCN10, OR1E2, MSRB1, ARHGEF7, OR8A1, CCNC, POLR1G, IPPK, FRG2C, CDK12, GTF3C3, LTB4R2, SYT5, FAM120A2P, SUDS3,
P3H4, SIRPA, ERBB2, SPDYE1, PPM1G, PKN2, TSSK3, MGAT1, PRDX2, HSD17B4, DNAJB12, PSAT1, GTSE1, CPAP, TMEM127, KIF18B, UTP6, TAPT1, CARM1, POTEI, YWHAZ, H2BC10, TRIT1, PIGO, GTF2H2,
MIB1, CCDC78, AOC2, DPM1, MARCHF5, TUBD1, CDC50A, HEATR3, CENPP, PDCL, NEMF, ACTG1, CHTOP, ARPC2, PEX14, DERL2, JOSD1, PIGH, GIGYF2, CCND3, ZNF100, UBE2O, OR10A4, ZFP36L1, TSC1,
TAF6L, LIMS1, ZNF511, BTF3, TNS3, BLTP2, B4GALT3, MED25, NBPF6, PEX26, TNFSF10, RBM4, BECN1, PAGR1, ARID4B, LIN37, CIMIP2A, CYB5R4, AKR7A3, AARSD1, INTS12, VAT1, SSB, PEX2, DDX39B,
CYB5B, EP300, CSH2, UGP2, PEF1, ARMC6, CAMLG, SLC25A48, RNASEH2A, GOLGA8R, ABCG1, WDR48, XRCC4, PIK3CA, H1-4, ASS1, ARMC5, PRAMEF5, TRIM49C, CIP2A, COG7, WASHC3, RAD1, NPIPB5, TADA1,
ZNF335, RELA, RBM34, CCS, TRIP13, TMEM167A, ACOX1, ALG12, COIL, DDN, MXRA7, APC, TMT1A, MED24, COMMD3, TIAL1, PAK2, UBE2S, C4A, MDM2, SLBP, CTDNEP1, IMPDH1, PARD6B, C8orf33,
EMC6, CCDC74B, GLRX3, RAB18, PDK2, DPM3, UBE2G2, ARF1, BRAP, MTRNR2L1, SH3PXD2A, RNF103, TREML2, COMMD8, ZNF658, VPS26A, OTOS, RHOA, PEX19, PEX13, UCN, MIMS1, WDTC1, H2BC15, NAGLU,
MEX3A, FLII, CERS2, EXOC2, MUC20, CEACAM6, NUFIP1, ACSL3, BET1, PEX6, LCMT1, RNF123, ZNF593, EEF1E1, GFPT1, ANKRD11, FOXL2, ATMIN, SLC4A5, DPH1, PARD3, PPP6R3, TIPRL, CHTF18, ITGAV,
PRR22, C16orf86, AFDN, BOLA2, CEP152, SRD5A3, ELP4, KRTAP10-9, RIF1, SMARCA2, UGCG, EFR3A, USP17L12, GABPB1, DCPS, ERBB3, MAP1LC3B, LST1, MCM10, E2F3, SGPP1, GOLGA8N, PLGLB2, DPPA3, PRKCI,
EGLN1, ARID3A, TMCO6, CTU1, KNTC1, LLPH, PRAMEF17, DNMT1, DPH2, GOLGA6L6, AAAS, CCDC137, ESPN, HNRNPA0, NPM3, RABL2A, HS6ST1, SREBF1, SMARCA5, POLE3, KDSR, CDRT15P3, ZNF638, AMD1, XRCC1,
MRPS30, MIEN1, OGFR, ACTR3, USP17L5, SEPHS1, TAF5L, SUPT20H, GGNBP2, CUL7, ALG8, UXS1, KIF20B, SLC33A1, STRA13, WASHC2C, TSC2, POLQ, SPRING1, STN1, CAND1, GPAT2, OST4, IDH3A, IFI35,
SOCS3, PCNX3, DMKN, TMEM82, ACD, TUBA3D, DIDO1, SETD1B, HNRNPA2B1, PAX8, TWF1, ATP5MC1, H3-5, UFSP2, MOK, YTHDF2, SLC31A1, SPTSSA, CNTNAP1, ADNP, EGLN2, PXN, RBM33, KIF2C, WAPL,
ADAT3, OTX1, WASHC4, RNASEH2B, UPF3A, ABCB10, DROSHA, PGBD2, SYT15, SUCO, KMT2D, MAP2K7, ATXN7L3, TRNP1, DPY30, BRAT1, AQP12B, TADA2B, NPIPB6, RPP25L, UBE2C, EBI3, CR1L, SREBF2, COG6,
OR3A3, MYCBP, IPO5, RAB7A, HNF1B, RFK, CWF19L1, RMND5A, HNRNPCL1, STT3B, HAP1, PAXIP1, NPIPA5, ANKRD40, PGM3, ZNF695, PEX10, PEX1, SETDB2, LENG1, GOLGA6L10
